# Mitchell syndrome

Organism: Danio rerio
Source: Alliance of Genome Resources disease annotations
Evidence codes: IEA electronic annotation

A peroxisomal disease characterized by progressive episodic demyelination, sensorimotor polyneuropathy, and hearing loss that has material basis in heterozygous mutation in the ACOX1 gene on chromosome 17q25.1.

Associated genes (1):
- acox1 (acyl-CoA oxidase 1, palmitoyl): implicated via orthology, IEA based on ACOX1 (Hsa), Acox1 (Dme)

Identifier: DOID:0070516
Synonyms: MITCH
Parent terms: is a autosomal dominant disease; is a demyelinating polyneuropathy; is a Hearing Loss; is a peroxisomal disease
